microRNA set: negative regulation of cholesterol biosynthetic process (GO:0045541)
Species: Mus musculus
Database: miEAA, GO Annotations indirect mature

microRNAs (15):
mmu-miR-15a-5p, mmu-miR-15b-5p, mmu-miR-16-5p, mmu-miR-1907, mmu-miR-1927, mmu-miR-195a-5p, mmu-miR-290a-5p, mmu-miR-292a-5p, mmu-miR-3102-3p, mmu-miR-322-5p, mmu-miR-3471, mmu-miR-380-3p, mmu-miR-497a-5p, mmu-miR-503-5p, mmu-miR-9-5p
